Insulin-like growth factor-binding protein 3 (IGFBP3)
Therapeutic Target Database, clinical trial target

Gene: IGFBP3
Synonyms: IGFBP-3; IGF-binding protein 3; IBP3; IBP-3
Class: Insulin-like growth factor binding
Function: IGF-binding proteins prolong the half-life of the IGFs and have been shown to either inhibit or stimulate the growth promoting effects of the IGFs on cell culture. They alter the interaction of IGFs with their cell surface receptors. Also exhibits IGF-independent antiproliferative and apoptotic effects mediated by its receptor TMEM219/IGFBP-3R.

Drugs by highest clinical status
Phase 2: Salvianolic acid B
